Merkel cells
Mus musculus, PanglaoDB

Organ: Skin
Germ layer: Mesoderm

Canonical markers (11):
- Atoh1 (atonal bHLH transcription factor 1)
- Gfi1 (growth factor independent 1 transcription repressor)
- Id2 (inhibitor of DNA binding 2)
- Krt18 (keratin 18)
- Krt20 (keratin 20)
- Krt8 (keratin 8)
- Piezo2 (piezo-type mechanosensitive ion channel component 2)
- Pou4f3 (POU domain, class 4, transcription factor 3)
- Sox2 (SRY (sex determining region Y)-box 2)
- Trpv4 (transient receptor potential cation channel, subfamily V, member 4)
- Ttf1 (transcription termination factor, RNA polymerase I)

Other markers (4):
- Chga (chromogranin A)
- Fli1 (Fli1 proto-oncogene, ETS transcription factor)
- Gnai1 (G protein subunit alpha i1)
- Vil1 (villin 1)
